# negative regulation of testosterone secretion

Organism: Rattus norvegicus
Source: Gene Ontology annotations
Aspect: biological process
Evidence codes: IMP mutant phenotype

Any process that stops, prevents or reduces the frequency, rate or extent of testosterone secretion.

Genes annotated directly (1):
- Igfbp3 (insulin-like growth factor binding protein 3): involved in, IMP PMID:25582342

Identifier: GO:2000844
Parent terms: is a negative regulation of lipid transport; is a negative regulation of hormone secretion; is a regulation of testosterone secretion
Regulates: negatively regulates testosterone secretion
